Organism: Homo sapiens
Source: Probes & Drugs

Targets (8):
- FBXO3 (F-box protein 3): biochemical pActivity 5.2
- FTL (ferritin light chain): biochemical pActivity 4.5
- GAA (alpha glucosidase): biochemical pActivity 4.4
- KDM4E (lysine demethylase 4E): biochemical pActivity 5.5
- KMT2A (lysine methyltransferase 2A): biochemical pActivity 5.15
- MAPK1 (mitogen-activated protein kinase 1): biochemical pActivity 5.05
- MAPT (microtubule associated protein tau): biochemical pActivity 4.75
- MEN1 (menin 1): biochemical pActivity 5.15

Compound: PD002885
